Organism: Gallus gallus
Source: Gene Ontology annotations
Aspect: molecular function
Evidence codes: IBA biological aspect of ancestor; IEA electronic annotation

Genes annotated directly (2):
- NTAN1 (N-terminal asparagine amidase): enables, IEA; IBA
- WDYHV1 (WDYHV motif containing 1): enables, IEA

GO term: protein-N-terminal asparagine amidohydrolase activity
Catalysis of the reaction: N-terminal L-asparaginyl-[protein] + H+ + H2O = N-terminal L-aspartyl-[protein] + NH4+. This reaction is the deamidation of an N-terminal asparagine residue in a peptide or protein.
Identifier: GO:0008418
Parent terms: is a protein asparagine deamidase activity
